# hepatocyte growth factor receptor binding

Organism: Mus musculus
Source: Gene Ontology annotations
Aspect: molecular function
Evidence codes: IEA electronic annotation; ISO sequence orthology; ISS sequence or structural similarity

Binding to an hepatocyte growth factor receptor.

Genes annotated directly (2):
- Esm1 (endothelial cell-specific molecule 1): enables, IEA; ISO
- Glmn (glomulin, FKBP associated protein): enables, ISO; ISS; IEA

Identifier: GO:0005171
Synonyms: HGF receptor binding
Parent terms: is a growth factor receptor binding
